gliding
Homo sapiens, Harmonizome dataset GeneRIF Biological Term Annotations

Set type: biological term
Association: gene-biological term associations from literature-supported statements describing functions of genes
Measurement: association by literature curation

Genes (10):
- CENPE (centromere protein E)
- DYNC1H1 (dynein cytoplasmic 1 heavy chain 1)
- DYNC1LI1 (dynein cytoplasmic 1 light intermediate chain 1)
- DYNC1LI2 (dynein cytoplasmic 1 light intermediate chain 2)
- DYNC2H1 (dynein cytoplasmic 2 heavy chain 1)
- KIF5A (kinesin family member 5A)
- KIFC1 (kinesin family member C1)
- MYO6 (myosin VI)
- NUF2 (NUF2 component of NDC80 kinetochore complex)
- TLR4 (toll like receptor 4)
